Organism: Xenopus laevis
Source: Gene Ontology annotations
Aspect: biological process
Evidence codes: IEA electronic annotation

Genes annotated directly (2):
- srd5a3.L (steroid 5 alpha-reductase 3 L homeolog): acts upstream of or within, IEA
- srd5a3.S (steroid 5 alpha-reductase 3 S homeolog): acts upstream of or within, IEA

GO term: polyprenol catabolic process
The chemical reactions and pathways resulting in the breakdown of polyprenols, prenols with more than 4 isoprenoid residues, which may be all-trans, or a mixture of cis and trans.
Identifier: GO:0016095
Synonyms: polyprenol breakdown; polyprenol catabolism; polyprenol degradation
Parent terms: is a isoprenoid catabolic process; is a polyprenol metabolic process; is a alcohol catabolic process
